Organism: Homo sapiens
Source: ChEA3 tissue library, lymphatic
Content: genes co-expressed with the factor in samples of this tissue

Co-expressed genes (300):
TMEM231, ZNF778, ALG14, PKD2L2, ZNF765, MOCS3, C2orf92, AC008132.13, SLITRK5, TPTE2P2, DHX57, SUGT1P3, RP11-58E21.1, TMEM191C, ZNF286B, RP3-454G6.2, TSSK2, SLC25A51, EBPL, TRMT44, GTF2IP7, MTERF1, ZNF383, ZNF605, VMA12,
DUSP19, TIMM23B, LCORL, ARHGEF38, RP11-504P24.3, LRRC74BNL, SUGT1, CHRNB2, RP11-252A24.2, RP1-37E16.12, ERCC4, HLA-L, TPTEP1, LINC00674, DNM1P51, MRLN, MISFA, EFCAB11, ZNF785, WHAMMP3, ATG9B, SBF2, AC093642.5, VDAC1P8, DNAAF4,
NKAPP1, RP11-119D9.4, ORAI3, RP11-495P10.10, UCHL3, RP11-145E5.5, DET1, ZNF19, DCAF8L2, ZC3H10, NOS2P3, KIF27, UBE2Q2P1, FBXO24, DNAI4, PDXDC2P, PIGBOS1, PTENP1, NMNAT1, BRD3OS, USP49, FER1L5, ZNF596, KDM8, RP11-177B4.1,
EMG1, STXBP4, ENPP7P4, SIAH1, RP11-274B21.13, CCDC192, CSNK1G1, ABHD11, ERICH6, RP11-84A14.6, MBLAC1, RP11-113D6.10, HERC2P4, ACYP2, CHRNA5, AC213203.1, AGAP5, SLC44A3-AS1, MCMDC2, ZNF891, LASP1NB, RP11-467J12.4, RPL23AP87, NBPF3, FAM86C1P,
RP11-574E24.3, BRI3BP, RP4-614O4.11, ARMH4, CH17-478G19.2, CCDC200, SDHAP1, ZNF969P, THUMPD3, SLC71A3P, PARGP1, KNOP1, SMIM10L2B, IYD, RPL23AP34, CROCCP3, WASHC2EP, CHST12, DLEU1, SLC68A1, CCDC197, PHKG1, RP11-407P15.1, RFX4, KIAA2012,
SPTLC1P1, PDXDC1, SMIM8, SNF8, RP11-458D21.5, CCDC180, ADRB3, KIAA1614, SUGT1P2, RBBP4P2, ANKRD20A5P, AC016582.2, AC156455.2, ATCAY, EDRF1, WRN, ODAD1, INSL6, NANP, CASP8AP2, R3HDM2, DFFB, RPL23AP53, RP11-480I12.9, RP11-6B6.3,
ST3GAL1P1, UBE2L4, RP11-1223D19.1, FRG1HP, ZNF718, SCAMP1, RP11-507M3.1, BMS1P2, ZDHHC4, MCHR2, ZNF345, RP11-23J9.7, GPR79P, TEN1-CDK3, ZNF404, CSNK1A1, RP11-505K9.4, RP11-795F19.5, RP11-484L7.1, ARHGAP11B, C16orf82, AC000095.12, MNAT1, PFN1P3, TM4SF19,
AC004381.8, CSPG4P11, PZP2P, AC025335.1, ZNF518A, XX-FW81066F1.2, TRGV1, OR5BK1P, LRRC7, PPP1R2, RP11-295P9.13, H3P4, RSRC1, TUBA3C, RP11-249L12.1, AC011043.1, BMS1P4, CCDC196, RP5-937E21.8, REP15, CST13P, IQCH, SEC22B, PDZK1P1, CTD-2666L21.1,
GAPDHS, ZNF761, CD99P1, KCTD21, AC009120.3, C10orf143, EEF1DP2, LINC00680, DCP1A, SYNJ2BP-COX16, MRPL35P3, RNY4P13, RIOX1, RXYLT1, ZFP90, GNRHR, PAQR7, HSFY2, RP11-382B18.5, PFN1P6, KCNJ13, RP11-141C7.2, TRIM17, RP11-23J9.6, DEFB109D,
RP11-236F9.2, PSPC1P1, PPP1R2P1, OGFOD2, NBDY, ERVMER34-1, RP11-43F13.1, SMURF2P1, CATSPERZ, CXorf51B, RP11-402G3.3, PFN1P8, RPS21P4, RP11-50E11.2, RP11-128B16.5, CCDC150P1, PPP1R2B, AC005779.2, ULK4P2, AC096579.13, GUSBP2, RP13-33H18.1, ALX3, MED27, SUGT1P1,
RP11-262H14.11, LINC03124, RP11-27I1.4, CERS6, RP11-322N21.2, OR2C3, ZBTB45, SERGEF, RP11-381O7.3, STRIP1, EIF2B2, AC092835.2, DEFB109B, SPAAR, IFT70A, RP11-104G3.2, THTPA, AC018804.6, HEATR4, NOL12, AF011889.5, ZBTB45P1, RP11-100G15.12, RP11-402G3.5, SPNS1,
RP11-403I13.9, TSTD3P, POLR1HASP, SLC30A5, XXBAC-BPG32J3.20, H2BC1, NBPF1, TSSK1B, RP1-302G2.5, SLC50A1, RP11-369J21.13, HCG22, RP11-403I13.4, PFN1P4, ZNF774, RP11-55J15.2, RP11-96L14.7, GS1-259H13.13, FAM53C, IFITM4P, ESRRAP2, PRM2, ALG1L2, CSPG4P5, AC010547.9

Transcription factor: ZSCAN5A (zinc finger and SCAN domain containing 5A)
